Organism: Homo sapiens
Source: miEAA, NPInter mature

microRNAs (60):
hsa-miR-302b-3p hsa-miR-222-3p hsa-miR-371a-3p hsa-miR-664a-3p hsa-miR-650 hsa-miR-616-3p hsa-miR-23b-3p hsa-miR-628-3p hsa-miR-466 hsa-miR-302d-3p hsa-miR-449c-3p hsa-miR-125a-3p hsa-miR-221-3p hsa-miR-16-2-3p hsa-miR-665 hsa-miR-4275 hsa-miR-1283 hsa-miR-23a-3p hsa-miR-195-3p hsa-miR-607 hsa-miR-373-3p hsa-miR-130a-3p hsa-miR-888-3p hsa-miR-520g-3p hsa-miR-3121-3p
hsa-miR-520d-3p hsa-miR-655-3p hsa-miR-409-3p hsa-miR-885-3p hsa-miR-520h hsa-miR-215-5p hsa-miR-30d-3p hsa-miR-944 hsa-miR-615-3p hsa-miR-192-3p hsa-miR-600 hsa-miR-296-3p hsa-miR-21-3p hsa-miR-590-3p hsa-miR-3149 hsa-miR-23c hsa-miR-802 hsa-miR-513a-3p hsa-miR-629-3p hsa-miR-513c-5p hsa-miR-513b-5p hsa-miR-4325 hsa-miR-3133 hsa-miR-126-3p hsa-miR-579-3p
hsa-miR-369-3p hsa-miR-485-3p hsa-miR-524-3p hsa-miR-514b-3p hsa-miR-338-3p hsa-miR-7-1-3p hsa-miR-630 hsa-miR-302c-3p hsa-miR-633 hsa-miR-410-3p

microRNA set: MACF1
